Organism: Homo sapiens
Source: miEAA, GO Annotations indirect mature

microRNAs (26):
- hsa-miR-1270
- hsa-miR-133a-5p
- hsa-miR-138-5p
- hsa-miR-185-5p
- hsa-miR-2681-5p
- hsa-miR-299-5p
- hsa-miR-29b-1-5p
- hsa-miR-30a-5p
- hsa-miR-3692-5p
- hsa-miR-4263
- hsa-miR-4306
- hsa-miR-4531
- hsa-miR-4644
- hsa-miR-5003-3p
- hsa-miR-5192
- hsa-miR-544a
- hsa-miR-576-5p
- hsa-miR-6071
- hsa-miR-6131
- hsa-miR-620
- hsa-miR-627-3p
- hsa-miR-6738-3p
- hsa-miR-6828-3p
- hsa-miR-6835-3p
- hsa-miR-7849-3p
- hsa-miR-93-3p

microRNA set: enteroendocrine cell differentiation (GO:0035883)
